# conversion of methionyl-tRNA to N-formyl-methionyl-tRNA

Organism: Canis lupus familiaris
Source: Gene Ontology annotations
Aspect: biological process
Evidence codes: IBA biological aspect of ancestor; IEA electronic annotation

The modification process that results in the conversion of methionine charged on a tRNA(fMet) to N-formyl-methionine-tRNA(fMet).

Genes annotated directly (1):
- MTFMT (mitochondrial methionyl-tRNA formyltransferase): involved in, IEA; IBA

Identifier: GO:0071951
Parent terms: is a charged-tRNA amino acid modification
